Organism: Homo sapiens
Source: Human Phenotype Ontology gene annotations

Genes with this phenotype in their diseases (3):
- SF3B4 (splicing factor 3b subunit 4): Nager acrofacial dysostosis (OMIM:154400, 6/14)
- TWIST2 (twist family bHLH transcription factor 2): focal facial dermal dysplasia type III (OMIM:227260)
- RECQL (RecQ like helicase): RECON progeroid syndrome (OMIM:620370, 1/3)

Phenotype: Absent lower eyelashes
Lack of eyelashes on the lower lid.
Identifier: HP:0007646
Synonyms: Atrichia of lower eyelashes; Failure of development of lower eyelashes
Parent terms: is a Absent eyelashes
